Transcription factor: USP7 (ubiquitin specific peptidase 7) (part 2 of 3)
Species: Homo sapiens
Database: TFLink, small- and large-scale evidence

Targets, continued:
GOLM2, GOLPH3, GOLT1B, GON7, GOPC, GORAB, GORASP1, GORASP2, GOSR1, GOSR2, GOT1, GOT2, GPAA1, GPALPP1, GPAM, GPANK1, GPAT3, GPAT4, GPATCH2, GPATCH3, GPATCH4, GPATCH8, GPBP1, GPC2, GPC3,
GPCPD1, GPD1L, GPD2, GPHN, GPHRA, GPHRB, GPI, GPKOW, GPLD1, GPN1, GPN3, GPNMB, GPR107, GPR137, GPR137C, GPR143, GPR146, GPR158, GPR160, GPR161, GPR17, GPR171, GPR176, GPR180, GPR21,
GPR27, GPR3, GPR55, GPR63, GPR68, GPR85, GPR87, GPRASP3, GPRC5B, GPS2, GPSM1, GPSM2, GPSM3, GPT2, GRAMD1A, GRAMD1C, GRAMD4, GRAP2, GRB10, GRB2, GRB7, GREB1, GRHPR, GRID1, GRID2IP,
GRIK1, GRIK4, GRIN1, GRIN2A, GRIN2B, GRIN2C, GRINA, GRK2, GRK4, GRK6, GRN, GRPEL2, GRPR, GRSF1, GRWD1, GSAP, GSDMA, GSDMD, GSDME, GSK3A, GSK3B, GSN, GSPT1, GSPT2, GSR,
GSTCD, GSTK1, GSTM1, GSTM3, GSTO1, GSTO2, GSTP1, GTF2A1, GTF2A2, GTF2B, GTF2E1, GTF2E2, GTF2F1, GTF2F2, GTF2H2C, GTF2H3, GTF2H4, GTF2I, GTF2IRD2, GTF2IRD2B, GTF3A, GTF3C3, GTF3C5, GTF3C6, GTPBP1,
GTPBP10, GTPBP2, GTPBP3, GTPBP4, GTPBP6, GTPBP8, GTSE1, GTSF1, GUCD1, GUF1, GUK1, GUSB, GVQW3, GXYLT1, GYG1, GYS1, GZF1, GZMA, GZMM, H1-2, H2AC11, H2AC21, H2AC4, H2AC6, H2AC7,
H2AZ1, H2AZ2, H2BC11, H2BC15, H2BC17, H2BC18, H2BC26, H2BC4, H2BC5, H3-3A, H3C1, H4C1, H6PD, HABP2, HABP4, HACD2, HACD4, HACE1, HACL1, HADH, HAGH, HAGHL, HAPLN4, HAPSTR1, HARS1,
HARS2, HAS3, HASPIN, HAT1, HAUS2, HAUS3, HAUS4, HAUS5, HAUS6, HAUS7, HAUS8, HAVCR2, HAX1, HBP1, HBS1L, HCFC1, HCFC2, HCLS1, HCN3, HCRTR1, HCST, HDAC1, HDAC10, HDAC11, HDAC2,
HDAC4, HDAC5, HDAC6, HDAC7, HDDC2, HDGF, HDHD3, HDHD5, HDIP1, HEATR1, HEATR5A, HEBP1, HEBP2, HECA, HECTD1, HECTD2, HECTD3, HEG1, HELB, HELLS, HELZ2, HEMGN, HEMK1, HEMK2, HERC3,
HERC4, HERC5, HERPUD1, HERPUD2, HES1, HES4, HES6, HEXA, HEXD, HEXIM1, HEY1, HEY2, HEYL, HGFAC, HGH1, HGS, HGSNAT, HHAT, HHATL, HHIP, HIC1, HID1, HIF1A, HIF1AN, HIGD2B,
HIKESHI, HILPDA, HINT1, HINT2, HIPK1, HIPK3, HIRA, HIRIP3, HJURP, HLA-B, HLA-DMA, HLA-F, HLCS, HLF, HLTF, HM13, HMCES, HMG20A, HMGA1, HMGB1, HMGB3, HMGCL, HMGCR, HMGCS1, HMGN1,
HMGN2, HMGN3, HMGN5, HMGXB4, HMMR, HMOX1, HMOX2, HMSD, HMX3, HNF4G, HNRNPA0, HNRNPA2B1, HNRNPA3, HNRNPAB, HNRNPDL, HNRNPF, HNRNPH1, HNRNPH2, HNRNPH3, HNRNPLL, HNRNPM, HNRNPR, HNRNPU, HNRNPUL1, HNRNPUL2,
HNRNPUL2-BSCL2, HOMER1, HOMER2, HOMER3, HOOK2, HOXB5, HOXB6, HOXC10, HP1BP3, HPDL, HPF1, HPGD, HPRT1, HPS1, HPS3, HPS4, HPS6, HPSE, HR, HRAS, HRH1, HRH3, HRK, HROB, HS1BP3,
HS2ST1, HS6ST1, HSBP1, HSBP1L1, HSD11B1L, HSD17B10, HSD17B12, HSD17B14, HSD17B4, HSD17B6, HSD17B7, HSD3B7, HSDL2, HSF1, HSF2BP, HSP90AA1, HSP90AB1, HSP90B1, HSPA12B, HSPA14, HSPA1A, HSPA1B, HSPA2, HSPA4, HSPA6,
HSPA8, HSPA9, HSPB9, HSPBAP1, HSPBP1, HSPD1, HSPE1, HSPE1-MOB4, HTATIP2, HTATSF1, HTD2, HTR1A, HTR2B, HTR5A, HTR7, HTRA1, HTRA2, HTT, HUNK, HUS1, HUWE1, HVCN1, HYAL2, HYAL3, HYI,
HYKK, HYLS1, HYOU1, IAH1, IARS1, IBA57, IBTK, ICA1L, ICAM2, ICAM4, ICAM5, ICE1, ICMT, ICOS, ID2, IDE, IDH1, IDH2, IDH3A, IDH3B, IDH3G, IDI1, IDS, IDUA, IER2,
IER3IP1, IER5L, IFI16, IFI27L1, IFI35, IFI6, IFIH1, IFIT1, IFIT1B, IFITM2, IFNAR1, IFNGR2, IFNLR1, IFRD1, IFT140, IFT172, IFT20, IFT22, IFT27, IFT38, IFT43, IFT46, IFT52, IFT56, IFT57,
IFT70A, IFT70B, IFT80, IFT88, IFTAP, IGBP1, IGDCC4, IGF1, IGF1R, IGF2BP2, IGF2BP3, IGFBP2, IGFBP3, IGFBP6, IGFBP7, IGFBPL1, IGFLR1, IGHMBP2, IGHV1-18, IGHV1-24, IGHV1-3, IGHV3-13, IGHV7-81, IGLL1, IGLV1-51,
IGLV2-33, IGLV3-19, IGLV3-21, IGLV3-32, IGLV6-57, IGLV7-46, IGSF11, IGSF22, IGSF9, IKBKB, IKBKG, IKZF1, IKZF2, IKZF3, IKZF4, IL12B, IL16, IL17D, IL17RB, IL17RD, IL17RE, IL18BP, IL18R1, IL1RAP, IL20,
IL20RA, IL21R, IL23A, IL27RA, IL2RB, IL32, IL4I1, IL4R, IL5, IL5RA, IL6, IL6R, IL6ST, IL9R, ILDR2, ILF2, ILF3, ILK, ILKAP, ILRUN, IMMP1L, IMMP2L, IMMT, IMP3, IMP4,
IMPA1, IMPDH1, IMPG1, INAFM1, INCA1, ING1, ING2, ING3, ING5, INHA, INIP, INKA1, INKA2, INO80, INO80B, INO80B-WBP1, INO80D, INO80E, INPP4A, INPP5A, INPP5B, INPP5D, INPP5E, INPP5F, INPP5K,
INPPL1, INSIG2, INSL6, INSR, INTS1, INTS10, INTS11, INTS12, INTS13, INTS14, INTS15, INTS2, INTS4, INTS5, INTS6, INTS6L, INTS7, INTS8, INVS, IP6K1, IP6K2, IPO11, IPO4, IPO5, IPO9,
IPPK, IQCB1, IQCE, IQCH, IQGAP1, IQGAP2, IQSEC1, IRAK1, IRAK1BP1, IRAK2, IRAK4, IREB2, IRF1, IRF2, IRF2BP1, IRF2BP2, IRF2BPL, IRF6, IRF7, IRF9, IRGQ, IRS1, IRS2, IRX5, ISCA2,
ISCU, ISG15, ISG20, ISG20L2, ISL2, ISLR2, ISM1, ISM2, ISOC1, IST1, ISY1, ITCH, ITFG1, ITGA1, ITGA3, ITGA4, ITGA5, ITGA7, ITGA9, ITGAL, ITGAV, ITGB1BP1, ITGB2, ITGB3BP, ITGB4,
ITGB5, ITIH4, ITK, ITLN2, ITM2A, ITM2C, ITPK1, ITPKC, ITPR1, ITPR3, ITPRIP, ITPRIPL1, ITSN1, ITSN2, IVD, IVNS1ABP, IZUMO4, JADE1, JADE2, JAG1, JAGN1, JAK2, JAK3, JAKMIP2, JAM3,
JAML, JARID2, JCAD, JDP2, JKAMP, JMJD1C, JMJD4, JMJD6, JMJD7, JMJD8, JOSD1, JOSD2, JPH1, JPT1, JPT2, JRK, JRKL, JSRP1, JUND, JUP, KANK1, KANK2, KANK4, KANSL1, KANSL1L,
KANSL2, KANSL3, KANTR, KARS1, KAT14, KAT2A, KAT2B, KAT5, KAT6A, KAT6B, KAT8, KATNA1, KATNAL2, KATNB1, KATNBL1, KAZALD1, KAZN, KBTBD2, KBTBD4, KBTBD6, KBTBD7, KBTBD8, KCMF1, KCNA1, KCNA2,
KCNA6, KCNAB2, KCNB1, KCNC1, KCND2, KCNF1, KCNH1, KCNH2, KCNH4, KCNH6, KCNH7, KCNIP2, KCNJ2, KCNJ4, KCNJ5, KCNJ5-AS1, KCNK10, KCNK12, KCNK3, KCNK4, KCNK5, KCNK6, KCNN3, KCNQ2, KCNQ4,
KCNQ5, KCNS2, KCNT1, KCTD1, KCTD10, KCTD16, KCTD18, KCTD19, KCTD21, KCTD5, KCTD6, KCTD7, KCTD8, KCTD9, KDELR1, KDELR3, KDM1A, KDM1B, KDM2A, KDM2B, KDM3A, KDM3B, KDM4C, KDM4D, KDM5A,
KDM5B, KDM5C, KDM5D, KDM6A, KDM7A, KEAP1, KGD4, KHDC1, KHDC4, KHDRBS3, KHK, KHNYN, KHSRP, KIAA0232, KIAA0513, KIAA0586, KIAA0753, KIAA0825, KIAA0930, KIAA1143, KIAA1191, KIAA1217, KIAA1328, KIAA1586, KIAA1614,
KIAA1671, KIAA1958, KIAA2013, KICS2, KIF11, KIF13A, KIF13B, KIF14, KIF15, KIF16B, KIF17, KIF18A, KIF18B, KIF1C, KIF21A, KIF21B, KIF22, KIF23, KIF26A, KIF27, KIF2A, KIF2C, KIF3B, KIF5C, KIF7,
KIFBP, KIFC1, KIFC2, KIRREL3, KIZ, KLC1, KLC2, KLC4, KLF10, KLF13, KLF14, KLF15, KLF16, KLF2, KLF6, KLF7, KLHDC10, KLHDC3, KLHDC4, KLHDC8B, KLHL11, KLHL12, KLHL2, KLHL20, KLHL21,
KLHL22, KLHL23, KLHL26, KLHL3, KLHL35, KLHL42, KLHL6, KLHL7, KLHL8, KLHL9, KLLN, KLRG1, KMT2A, KMT2B, KMT2C, KMT2D, KMT2E, KMT5A, KMT5B, KMT5C, KNCN, KNL1, KNSTRN, KPNA1, KPNA4,
KPNA5, KPNB1, KPTN, KRABD2, KRABD3, KRABD5, KRAS, KRCC1, KRI1, KRIT1, KRR1, KRT10, KRT10-AS1, KRT18, KRT35, KRT8, KRTAP12-3, KRTCAP2, KRTDAP, KSR1, KTN1, KXD1, KYAT1, L2HGDH, L3HYPDH,
L3MBTL1, L3MBTL3, L3MBTL4, LACC1, LACTB, LACTB2, LAD1, LAGE3, LAIR1, LAMA3, LAMA4, LAMA5, LAMB1, LAMC3, LAMP1, LAMP2, LAMP3, LAMTOR2, LAMTOR3, LAMTOR4, LANCL1, LANCL2, LAP3, LAPTM4B, LAPTM5,
LARGE2, LARP1, LARP1B, LARP6, LARS1, LARS2, LAS1L, LASP1, LAT, LATS1, LAX1, LAYN, LBR, LBX1, LCMT1, LCN8, LCOR, LCP1, LCP2, LDHA, LDHB, LDLR, LDLRAD4, LDLRAP1, LEF1,
LEFTY1, LEMD2, LEMD3, LEPR, LEPROT, LETM1, LETM2, LFNG, LGALS1, LGALS2, LGALS3BP, LGALS8, LGALSL, LGI3, LGI4, LGMN, LGR6, LHB, LHFPL1, LHFPL4, LHFPL5, LHPP, LHX2, LHX6, LIG1,
LIG4, LIMA1, LIMCH1, LIMD1, LIMD2, LIME1, LIMK2, LIMS1, LIMS2, LIN28A, LIN37, LIN52, LIN54, LIN9, LINC02694, LINGO1, LINS1, LIPC, LIPT1, LIPT2, LITAF, LIX1, LLGL2, LLPH, LMAN2,
LMAN2L, LMBR1, LMBRD1, LMBRD2, LMF1, LMNA, LMNB1, LMNB2, LMNTD2, LMO1, LMO2, LMO4, LMO7, LMTK2, LMTK3, LNPK, LOC102723971, LOC102724159, LOC112694756, LOC441493, LONP2, LONRF1, LONRF3, LOX, LOXL1,
LOXL2, LOXL3, LOXL4, LPAR2, LPAR5, LPGAT1, LPIN2, LPIN3, LPXN, LRATD2, LRCH1, LRCH3, LRCH4, LRFN2, LRFN3, LRGUK, LRIF1, LRIG3, LRP2BP, LRP3, LRP4, LRP6, LRPAP1, LRPPRC, LRR1,
LRRC1, LRRC14, LRRC14B, LRRC20, LRRC23, LRRC24, LRRC32, LRRC34, LRRC36, LRRC37A3, LRRC37B, LRRC4, LRRC40, LRRC41, LRRC43, LRRC46, LRRC56, LRRC57, LRRC58, LRRC59, LRRC61, LRRC63, LRRC71, LRRC75A, LRRC75B,
LRRC8A, LRRC8B, LRRC8C, LRRC8D, LRRC8E, LRRC9, LRRCC1, LRRD1, LRRFIP1, LRRFIP2, LRRIQ3, LRRK1, LRSAM1, LRWD1, LSG1, LSM10, LSM11, LSM12, LSM14A, LSM14B, LSM2, LSM4, LSM5, LSM6, LSM7,
LSM8, LSP1, LSS, LST1, LTA4H, LTAP1, LTB4R, LTB4R2, LTBP2, LTBP3, LTBP4, LTN1, LTO1, LUC7L2, LUC7L3, LUZP1, LY6E, LYAR, LYPD5, LYPLA1, LYPLA2, LYPLAL1, LYRM1, LYRM2, LYRM7,
LYRM9, LYSMD1, LYSMD2, LYSMD4, LZIC, LZTFL1, LZTR1, LZTS2, LZTS3, MACF1, MACIR, MACO1, MACROD1, MAD1L1, MAD2L1BP, MAD2L2, MADCAM1, MADD, MAEA, MAEL, MAF, MAF1, MAFA, MAFB, MAFG,
MAGI1, MAGI3, MAGIX, MAGOH, MAGOHB, MAIP1, MAK16, MALT1, MAML1, MAML2, MAML3, MAN1A1, MAN1A2, MAN1B1, MAN1C1, MAN2A1, MAN2A2, MAN2B1, MAN2B2, MANBA, MANEA, MANEAL, MANSC1, MAP1LC3B, MAP1LC3B2,
MAP1S, MAP2, MAP2K2, MAP2K3, MAP2K4, MAP2K5, MAP2K6, MAP2K7, MAP3K10, MAP3K12, MAP3K15, MAP3K2, MAP3K5, MAP3K6, MAP3K7CL, MAP4, MAP4K1, MAP4K2, MAP4K4, MAP7D1, MAP7D3, MAPDA, MAPK1, MAPK10, MAPK12,
MAPK14, MAPK1IP1L, MAPK3, MAPK6, MAPK8IP2, MAPK8IP3, MAPK9, MAPKAP1, MAPKAPK2, MAPKAPK3, MAPKAPK5, MAPKBP1, MAPRE2, MAPT, MARCHF10, MARCHF4, MARCHF5, MARCHF6, MARCHF7, MARCHF9, MARF1, MARK2, MARK3, MARK4, MARS1,
MARS2, MARVELD1, MARVELD3, MAST1, MAST2, MAST3, MAST4, MASTL, MAT1A, MAT2A, MAT2B, MATCAP1, MATCAP2, MATK, MATN2, MATR3, MAVS, MAZ, MB, MBD2, MBD3, MBD3L1, MBD4, MBD5, MBD6,
MBIP, MBLAC2, MBNL3, MBOAT1, MBOAT7, MBP, MBTD1, MBTPS1, MBTPS2, MC4R, MC5R, MCAT, MCC, MCCC1, MCCC2, MCEE, MCF2L, MCF2L2, MCL1, MCM10, MCM2, MCM3, MCM3AP, MCM4, MCM7,
MCM8, MCM9, MCMBP, MCOLN1, MCPH1, MCRIP1, MCRIP2, MCRS1, MCTP1, MCTP2, MDC1, MDFIC, MDH1, MDH1B, MDH2, MDM2, MDM4, MDN1, MEA1, MEAK7, MECOM, MECP2, MECR, MED1, MED10,
MED11, MED12, MED12L, MED13, MED13L, MED14, MED15, MED16, MED17, MED19, MED20, MED22, MED23, MED24, MED26, MED27, MED28, MED29, MED30, MED31, MED4, MED6, MED7, MED8, MED9,
MEF2A, MEF2B, MEF2D, MEGF6, MEGF9, MEIS2, MELK, MELTF, MEMO1, MEN1, MEPCE, MESD, METAP1, METAP1D, METAP2, METRNL, METTL13, METTL14, METTL15, METTL16, METTL17, METTL18, METTL21A, METTL22, METTL23,
METTL24, METTL25, METTL25B, METTL26, METTL27, METTL2A, METTL2B, METTL4, METTL5, METTL6, METTL9, MEX3B, MEX3C, MEX3D, MFAP1, MFAP3, MFAP3L, MFAP4, MFF, MFGE8, MFHAS1, MFN1, MFN2, MFNG, MFSD1,
MFSD11, MFSD12, MGA, MGARP, MGAT1, MGAT2, MGAT3, MGAT4A, MGAT4B, MGAT5, MGAT5B, MGLL, MGME1, MGMT, MGP, MGRN1, MGST3, MIA2, MIA3, MIB2, MICAL2, MICAL3, MICALL1, MICB, MICOS13,
MICU1, MICU2, MID1IP1, MIDEAS, MIDN, MIEF1, MIEF2, MIEN1, MIER2, MIF, MIGA1, MIGA2, MIIP, MIMS2, MINDY1, MINDY2, MINDY3, MINK1, MIPEP, MIR9-1HG, MIS12, MIS18A, MIS18BP1, MISFA, MISP3,
MITD1, MIX23, MIXL1, MKI67, MKKS, MKLN1, MKNK1, MKNK2, MKRN2, MKRN3, MKS1, MKX, MLEC, MLF2, MLH1, MLH3, MLIP, MLLT1, MLLT10, MLLT6, MLST8, MLX, MLXIPL, MLYCD, MMAB,
MMACHC, MMADHC, MMD, MMGT1, MMP11, MMP28, MMRN1, MMS19, MMS22L, MMUT, MNAT1, MND1, MNMIP1, MNT, MNX1, MOB1B, MOB3A, MOB3B, MOB3C, MOB4, MOCS3, MOGS, MOK, MON1A, MON1B,
MON2, MORC3, MORC4, MORF4L1, MORF4L2, MORN1, MORN2, MORN3, MORN5, MOSMO, MOSPD1, MOSPD3, MOV10L1, MPC2, MPDU1, MPG, MPHOSPH10, MPHOSPH6, MPHOSPH9, MPI, MPLKIP, MPND, MPP1, MPP2, MPP3,
MPPE1, MPRIP, MPST, MPZL3, MRE11, MREG, MRFAP1, MRFAP1L1, MRM1, MRM2, MRO, MROH1, MROH5, MROH6, MROH8, MRPL1, MRPL10, MRPL11, MRPL12, MRPL13, MRPL14, MRPL15, MRPL16, MRPL17, MRPL2,
MRPL20, MRPL21, MRPL22, MRPL24, MRPL27, MRPL3, MRPL30, MRPL32, MRPL33, MRPL34, MRPL35, MRPL38, MRPL39, MRPL4, MRPL42, MRPL43, MRPL44, MRPL45, MRPL46, MRPL47, MRPL48, MRPL49, MRPL50, MRPL51, MRPL52,
MRPL53, MRPL54, MRPL55, MRPL58, MRPL9, MRPS10, MRPS11, MRPS12, MRPS14, MRPS15, MRPS16, MRPS17, MRPS18A, MRPS18C, MRPS21, MRPS22, MRPS23, MRPS24, MRPS25, MRPS27, MRPS28, MRPS30, MRPS31, MRPS33, MRPS34,
MRPS35, MRPS5, MRPS7, MRPS9, MRS2, MRTFA, MRTFB, MRTO4, MS4A14, MS4A15, MS4A7, MSANTD2, MSANTD3, MSH3, MSH5, MSH6, MSI2, MSL2, MSL3, MSMO1, MSMP, MSS51, MST1, MST1R, MSTO1,
MSX1, MT-CYB, MT-ND4, MT-ND4L, MT1E, MT1F, MT1X, MT2A, MT3, MTA1, MTA2, MTA3, MTAP, MTBP, MTCH2, MTCL2, MTERF1, MTERF2, MTERF4, MTF2, MTFMT, MTFP1, MTFR1L, MTG1, MTG2,
MTHFD1, MTHFD2, MTHFR, MTHFSD, MTIF2, MTIF3, MTMR1, MTMR10, MTMR12, MTMR2, MTMR3, MTMR4, MTMR9, MTNAP1, MTPAP, MTPN, MTR, MTRES1, MTRF1, MTRF1L, MTRFR, MTRNR2L1, MTRR, MTSS2, MTTP,
MTURN, MTUS1, MTX2, MUC1, MUC12, MUCL1, MUL1, MUTYH, MVB12A, MVK, MVP, MX1, MX2, MXD1, MXD4, MXI1, MXRA7, MYADM, MYB, MYBBP1A, MYBL1, MYBL2, MYBPC1, MYCBP2, MYCBPAP,
MYD88, MYDGF, MYH10, MYH9, MYL1, MYL12A, MYL12B, MYL3, MYL5, MYLIP, MYNN, MYO15B, MYO18A, MYO19, MYO1A, MYO1B, MYO1C, MYO1D, MYO5B, MYO6, MYO7A, MYO7B, MYO9A, MYO9B, MYOM2,
MYOM3, MYPOP, MYRF, MYRIP, MYSM1, MZT1, MZT2B, N4BP2, N4BP2L2, N4BP3, NAA10, NAA15, NAA20, NAA25, NAA38, NAA40, NAA60, NAA80, NABP1, NABP2, NACC1, NADK, NADK2, NAE1, NAGK,
NAGLU, NAGPA, NAIF1, NANOS1, NANOS3, NANP, NANS, NAP1L1, NAPA, NAPB, NAPEPLD, NAPRT, NARF, NARS1, NAT1, NAT10, NAT14, NAT9, NATD1, NAV1, NAV2, NAXE, NBAS, NBEAL1, NBEAL2,
NBL1, NBN, NBPF1, NBPF11, NBPF12, NBPF3, NBR1, NCALD, NCAM1, NCAM2, NCAPD2, NCAPG, NCAPH, NCBP1, NCBP2, NCBP2AS2, NCBP3, NCEH1, NCF2, NCK2, NCKAP1L, NCKIPSD, NCLN, NCMAP, NCOA1,
NCOA3, NCOA4, NCOA5, NCOA6, NCOA7, NCOR1, NCSTN, NDC1, NDC80, NDE1, NDEL1, NDFIP1, NDFIP2, NDNF, NDOR1, NDRG1, NDRG3, NDRG4, NDST1, NDST3, NDUFA10, NDUFA11, NDUFA12, NDUFA13, NDUFA3,
NDUFA6, NDUFA7, NDUFA9, NDUFAB1, NDUFAF1, NDUFAF5, NDUFAF6, NDUFAF8, NDUFB1, NDUFB10, NDUFB3, NDUFB5, NDUFB6, NDUFB7, NDUFB8, NDUFB9, NDUFC1, NDUFC2, NDUFC2-KCTD14, NDUFS2, NDUFS3, NDUFS4, NDUFS7, NDUFV1, NDUFV2,
NDUFV3, NEBL, NECAB2, NECAB3, NECTIN1, NECTIN3, NEDD1, NEDD4, NEDD4L, NEDD9, NEFM, NEGR1, NEIL1, NEIL2, NEIL3, NEK1, NEK4, NEK5, NEK8, NEK9, NELFA, NELFB, NELFCD, NELFE, NEMF,
NEMP2, NENF, NEO1, NES, NET1, NETO2, NEURL1, NEURL1B, NEURL2, NEURL3, NEURL4, NF1, NFAT5, NFATC2IP, NFATC4, NFE2L1, NFE2L2, NFE2L3, NFIA, NFIC, NFIX, NFKB2, NFKBIA, NFKBIB, NFKBID,
NFKBIL1, NFKBIZ, NFRKB, NFS1, NFX1, NFXL1, NFYC, NGDN, NGFR, NGLY1, NGRN, NHLRC3, NHLRC4, NHSL3, NIBAN2, NIBAN3, NID1, NID2, NIF3L1, NIN, NINJ2, NINL, NIP7, NIPA2, NIPAL1,
NIPAL2, NIPBL, NIPSNAP1, NIPSNAP2, NIT1, NKAIN1, NKAIN4, NKAP, NKAPD1, NKD1, NKD2, NKIRAS1, NKIRAS2, NKTR, NKX2-1, NKX2-5, NKX2-6, NLE1, NLGN1, NLGN2, NLK, NLN, NLRC5, NLRP1, NLRP3,
NLRX1, NMB, NME1, NME2, NME4, NME6, NME7, NMNAT1, NMRAL1, NMRK1, NMT2, NMUR1, NNT, NOA1, NOB1, NOC2L, NOC3L, NOC4L, NOCT, NOD1, NOD2, NOG, NOL10, NOL11, NOL12,
NOL3, NOL4L, NOL6, NOL7, NOL8, NOLC1, NOM1, NONO, NOP10, NOP14, NOP2, NOP53, NOP56, NOP58, NOP9, NOPCHAP1, NOS1AP, NOSIP, NOTCH1, NOTUM, NOXA1, NPAS1, NPAS2, NPAT, NPC2,
NPDC1, NPHP1, NPHS1, NPIPB2, NPL, NPLOC4, NPM1, NPM2, NPM3, NPNT, NPPB, NPPC, NPR1, NPR3, NPRL3, NPTN, NPTX2, NPW, NQO2, NR1D1, NR1H2, NR1H3, NR2C1, NR2C2, NR2E3,
NR3C1, NR4A1, NR4A2, NR6A1, NRARP, NRDE2, NREP, NRG2, NRIP1, NRIP3, NRM, NRN1, NRN1L, NRP2, NRROS, NRSN1, NRSN2, NRXN2, NRXN3, NSA2, NSD2, NSD3, NSFL1C, NSG2, NSL1,
NSMAF, NSMCE1, NSMCE2, NSMCE4A, NSMF, NSRP1, NSUN3, NSUN4, NSUN6, NT5C2, NT5C3B, NT5DC1, NT5DC2, NT5DC3, NTAN1, NTAQ1, NTF3, NTF4, NTHL1, NTMT1, NTN1, NTN4, NTPCR, NTRK1, NUB1,
NUBPL, NUCB1, NUCB2, NUCLEOLIN, NUDC, NUDCD1, NUDCD2, NUDT1, NUDT11, NUDT14, NUDT15, NUDT17, NUDT18, NUDT19, NUDT2, NUDT21, NUDT22, NUDT3, NUDT4, NUDT4B, NUDT5, NUDT6, NUDT8, NUF2, NUFIP1,
NUMA1, NUMBL, NUP107, NUP160, NUP188, NUP205, NUP210, NUP214, NUP37, NUP54, NUP58, NUP62, NUP62CL, NUP85, NUP88, NUP93, NUP98, NUS1, NUSAP1, NUTF2, NUTM1, NXN, NXPE3, NYAP1, NYNRIN,
OAF, OAS1, OAS2, OAS3, OAT, OAZ1, OAZ3, OBI1, OBSCN-AS1, OBSL1, OCC1, OCEL1, OCIAD2, OCRL, ODAD1, ODAD3, ODAD4, ODR4, OGDHL, OGFOD1, OGFOD3, OGFR, OGG1, OGT, OIP5,
OIT3, OLA1, OLFM2, OLFM3, OMA1, OOEP, OPA1, OPA3, OPLAH, OPN3, OPTN, OR11A1, OR7C2, ORAI1, ORAI2, ORC1, ORC3, ORC4, ORC5, ORC6, ORMDL1, ORMDL2, ORMDL3, OS9, OSBP,
OSBP2, OSBPL11, OSBPL1A, OSBPL2, OSBPL5, OSBPL6, OSBPL8, OSBPL9, OSCP1, OSGEPL1, OSGIN1, OSGIN2, OSM, OSMR, OSR2, OST4, OSTF1, OSTM1, OTOP2, OTUB2, OTUD3, OTUD5, OTUD6B, OTUD7A, OTULIN,
OTX1, OVCA2, OXA1L, OXCT1, OXLD1, OXNAD1, OXSM, OXTR, P2RX4, P2RX5, P2RX6, P3H2, P3H3, P3H4, P4HA1, P4HA3, P4HB, P4HTM, PA2G4, PAAT, PABPC1L, PABPC4, PABPN1, PACRGL, PACS1,
PACS2, PACSIN1, PACSIN2, PADI1, PAF1, PAFAH1B1, PAFAH1B2, PAFAH1B3, PAFAH2, PAH, PAIP1, PAIP2, PAK1, PAK1IP1, PAK4, PAK6, PALD1, PALLD, PALM, PALM2AKAP2, PALM3, PALMD, PAM, PAM16, PAN2,
PANK3, PANK4, PANX1, PANX2, PAQR3, PAQR4, PARD3, PARD3B, PARD6A, PARG, PARK7, PARL, PARP10, PARP12, PARP15, PARP16, PARP2, PARP3, PARP4, PARP8, PARP9, PARPBP, PARS2, PARVB, PATL2,
PAX6, PAXBP1, PAXIP1, PAXX, PBDC1, PBLD, PBRM1, PBX1, PBX2, PBX3, PBX4, PC, PCBD2, PCBP1, PCBP3, PCBP4, PCCA, PCCB, PCDH1, PCDH9, PCDHAC1, PCDHB15, PCDHB3, PCDHB6, PCDHGA11,
PCDHGB6, PCDHGB7, PCED1A, PCF11, PCGF1, PCGF3, PCGF5, PCID2, PCIF1, PCK2, PCLAF, PCM1, PCMT1, PCMTD1, PCMTD2, PCNA, PCNP, PCNT, PCNX1, PCNX2, PCNX4, PCOLCE, PCSK1, PCSK2, PCSK5,
PCSK7, PCTP, PCYOX1, PCYOX1L, PCYT1A, PDAP1, PDCD10, PDCD11, PDCD2, PDCD5, PDCD6, PDCD6IP, PDCL, PDCL3, PDE11A, PDE12, PDE1C, PDE2A, PDE3B, PDE4A, PDE4C, PDE4D, PDE5A, PDE6B, PDE6D,
PDE7A, PDE8A, PDE9A, PDF, PDGFA, PDGFRA, PDHX, PDIA3, PDIA4, PDIA5, PDIA6, PDIK1L, PDK2, PDK3, PDLIM2, PDLIM5, PDLIM7, PDP2, PDPR, PDRG1, PDS5A, PDS5B, PDSS1, PDXDC1, PDXK,
PDXP, PDZD2, PDZD4, PDZD8, PDZD9, PDZRN3, PEAK1, PEBP4, PECR, PEDS1, PEDS1-UBE2V1, PEF1, PELI3, PELO, PELP1, PEMT, PEPD, PER1, PER2, PER3, PET117, PEX1, PEX10, PEX11B, PEX11G,
PEX12, PEX13, PEX14, PEX19, PEX2, PEX3, PEX39, PEX5, PEX5L, PEX7, PFAS, PFDN1, PFDN2, PFDN4, PFDN5, PFKFB2, PFKFB4, PFKM, PFN2, PFN4, PGAM1, PGAM5, PGAP1, PGAP2, PGAP3,
PGBD2, PGBD4, PGBD5, PGD, PGGHG, PGK1, PGLS, PGM1, PGM2, PGM3, PGP, PGPEP1, PGS1, PHB1, PHB2, PHC1, PHC3, PHF10, PHF11, PHF19, PHF20, PHF20L1, PHF21A, PHF23, PHF24,
PHF3, PHF5A, PHF7, PHF8, PHIP, PHKA1, PHKA2, PHKB, PHLDA1, PHLDA3, PHLPP1, PHLPP2, PHOSPHO1, PHOSPHO2, PHRF1, PHTF2, PHYH, PHYHIP, PHYKPL, PI16, PI4K2A, PI4K2B, PI4KA, PI4KB, PIANP,
PIAS1, PIAS2, PIAS3, PIAS4, PIBF1, PICALM, PICK1, PIDD1, PIERCE2, PIEZO1, PIGA, PIGC, PIGF, PIGG, PIGH, PIGK, PIGL, PIGM, PIGN, PIGO, PIGQ, PIGS, PIGT, PIGU, PIGV,
PIGW, PIGX, PIGZ, PIK3AP1, PIK3C2B, PIK3C3, PIK3CB, PIK3CD, PIK3IP1, PIK3R1, PIK3R2, PIK3R3, PIKFYVE, PIM1, PIM3, PIMREG, PIN1, PIN4, PINK1, PINX1, PIP4K2A, PIP4K2B, PIP4K2C, PIP4P1, PIP4P2,
PIP5K1A, PIP5K1B, PIP5K1C, PIP5KL1, PIPOX, PISD, PITHD1, PITPNA, PITPNB, PITPNC1, PITPNM1, PITPNM3, PIWIL4, PJA1, PJA2, PJVK, PKD1, PKD2, PKIA, PKIB, PKIG, PKM, PKMYT1, PKN1, PKN2,
PKNOX2, PLA2G12A, PLA2G15, PLA2G2C, PLA2G4B, PLA2G4C, PLA2G6, PLAAT5, PLAC8, PLAGL1, PLAGL2, PLAU, PLAUR, PLBD2, PLCB1, PLCB2, PLCG2, PLCH2, PLCL2, PLCXD1, PLCXD2, PLD1, PLD2, PLD3, PLD5,
PLD6, PLEC, PLEKHA4, PLEKHA6, PLEKHA7, PLEKHA8, PLEKHG3, PLEKHG4, PLEKHG5, PLEKHH1, PLEKHH3, PLEKHJ1, PLEKHM1, PLEKHM3, PLEKHN1, PLEKHO1, PLGRKT, PLIN3, PLK2, PLK3, PLK4, PLLP, PLP2, PLPP3, PLPP5,
PLPP6, PLRG1, PLS1, PLSCR1, PLSCR3, PLXDC1, PLXNA3, PLXNB1, PLXNB3, PLXNC1, PM20D2, PMCH, PMEL, PMFBP1, PML, PMM1, PMP22, PMPCA, PMPCB, PMS1, PMS2, PNCK, PNKD, PNKP, PNMA8C,
PNMT, PNO1, PNPLA3, PNPLA6, PNPLA8, PNPT1, PNRC1, PNRC2, POC1B, POC1B-GALNT4, POC5, POFUT1, POFUT4, POGK, POGLUT1, POGLUT3, POGZ, POLA1, POLA2, POLD2, POLD3, POLD4, POLDIP2, POLDIP3, POLE,
POLE2, POLE3, POLE4, POLG, POLG2, POLH, POLI, POLK, POLL, POLM, POLN, POLQ, POLR1A, POLR1E, POLR1F, POLR1G, POLR2A, POLR2B, POLR2C, POLR2E, POLR2F, POLR2G, POLR2I, POLR2J, POLR2K,
POLR2L, POLR2M, POLR3A, POLR3B, POLR3C, POLR3D, POLR3F, POLR3G, POLR3GL, POLR3H, POM121, POM121C, POM121L2, POMC, POMGNT1, POMK, POMT1, PON2, POP1, POP4, POP5, POPDC1, POR, POT1, POU2AF1,
POU2F2, POU3F2, POU5F1, POU6F1, PPARA, PPCDC, PPDPF, PPEF1, PPFIA1, PPFIA3, PPFIA4, PPFIBP1, PPHLN1, PPIA, PPIB, PPIE, PPIF, PPIG, PPIH, PPIL3, PPIL6, PPIP5K2, PPM1A, PPM1B, PPM1F,
PPM1G, PPM1H, PPM1K, PPM1L, PPM1M, PPM1N, PPOX, PPP1CA, PPP1CB, PPP1CC, PPP1R11, PPP1R12A, PPP1R12B, PPP1R12C, PPP1R13L, PPP1R14A, PPP1R14B, PPP1R14C, PPP1R15A, PPP1R15B, PPP1R16A, PPP1R2, PPP1R21, PPP1R26, PPP1R3B,
PPP1R3C, PPP1R3E, PPP2CA, PPP2CB, PPP2R2A, PPP2R2D, PPP2R3A, PPP2R3B, PPP2R3C, PPP2R5B, PPP2R5C, PPP2R5D, PPP3CA, PPP3CC, PPP4C, PPP4R1, PPP4R2, PPP4R3B, PPP4R4, PPP5C, PPP5D1P, PPP6R1, PPP6R2, PPP6R3, PPRC1,
PPT1, PPT2, PRADC1, PRAF2, PRAG1, PRAME, PRC1, PRCC, PRDM1, PRDM11, PRDM15, PRDM16, PRDM2, PRDM5, PRDX1, PRDX2, PRDX3, PRDX4, PRDX6, PRELID1, PRELID2, PRELID3A, PRELID3B, PREX1, PRF1,
PRH1, PRICKLE1, PRICKLE3, PRICKLE4, PRIM1, PRIM2, PRKAA1, PRKAA2, PRKAB2, PRKACB, PRKAG1, PRKAG2, PRKAR1A, PRKAR2A, PRKCB, PRKCE, PRKCG, PRKCH, PRKCI, PRKCQ, PRKCSH, PRKDC, PRKRA, PRKRIP1, PRLR,
PRMT2, PRMT2IP, PRMT3, PRMT5, PRMT7, PRNT, PROCA1, PROK2, PROKR1, PRORP, PROS1, PROSER1, PROSER2, PROX1, PRP4K, PRPF18, PRPF19, PRPF3, PRPF31, PRPF38A, PRPF4, PRPF40A, PRPF40B, PRPF6, PRPF8,
PRPH, PRPS1, PRPSAP2, PRR14L, PRR36, PRR4, PRR5, PRR7, PRRC1, PRRG2, PRRT1, PRRT3, PRSS12, PRSS23, PRSS27, PRSS35, PRSS48, PRSS51, PRSS56, PRSS57, PRTFDC1, PRTG, PRUNE1, PRUNE2, PRXL2C,
PSAT1, PSCA, PSD, PSD2, PSD3, PSD4, PSEN1, PSEN2, PSIP1, PSKH1, PSMA1, PSMA2, PSMA4, PSMA7, PSMB1, PSMB4, PSMB5, PSMB7, PSMB9, PSMC1, PSMC3, PSMC4, PSMC6, PSMD1, PSMD10,
PSMD11, PSMD13, PSMD2, PSMD3, PSMD4, PSMD5, PSMD7, PSMD8, PSME1, PSME2, PSME3, PSME4, PSMF1, PSMG1, PSMG2, PSMG3, PSMG4, PSORS1C1, PSRC1, PSTK, PSTPIP1, PTBP3, PTCD1, PTCD2, PTCH1,
PTCHD4, PTDSS2, PTEN, PTGDR2, PTGER4, PTGES2, PTGES3, PTGR3, PTH1R, PTH2, PTHLH, PTK2B, PTK6, PTK7, PTMA, PTOV1, PTP4A2, PTPA, PTPDC1, PTPMT1, PTPN11, PTPN12, PTPN13, PTPN14, PTPN18,
PTPN21, PTPN7, PTPRA, PTPRB, PTPRE, PTPRH, PTPRJ, PTPRK, PTPRN, PTPRN2, PTPRS, PTPRU, PTRH1, PTRH2, PTRHD1, PTS, PTTG1, PTTG1IP, PUM1, PUM2, PUM3, PURG, PUS10, PUS3, PUS7L,
PUSL1, PWP2, PWWP2A, PXDN, PXK, PXMP2, PXMP4, PXN, PXYLP1, PYCR1, PYCR2, PYGB, PYGO1, PYGO2, PYHIN1, PYROXD2, PYURF, QARS1, QDPR, QKI, QPCTL, QRICH1, QSER1, QSOX1, QSOX2,
QTGAL, QTMAN, QTRT1, R3HCC1, R3HDM2, R3HDM4, RAB10, RAB11A, RAB11FIP1, RAB11FIP2, RAB11FIP3, RAB11FIP4, RAB11FIP5, RAB12, RAB13, RAB15, RAB18, RAB1A, RAB21, RAB22A, RAB23, RAB24, RAB26, RAB28, RAB29,
RAB2A, RAB2B, RAB30, RAB31, RAB35, RAB37, RAB39A, RAB3D, RAB3IL1, RAB3IP, RAB40C, RAB4A, RAB4B, RAB5A, RAB5B, RAB5C, RAB5IF, RAB6A, RAB7A, RAB8A, RAB9A, RABAC1, RABEP1, RABGAP1, RABGAP1L,
RABGEF1, RABGGTA, RABGGTB, RABIF, RABL2A, RABL3, RABL6, RAC1, RAC3, RACK1, RAD17, RAD18, RAD23A, RAD23B, RAD50, RAD51C, RAD52, RAD54B, RAD54L, RAD9A, RAD9B, RAE1, RAF1, RAG1, RAG2,
RAI1, RAI14, RALB, RALGAPA2, RALGDS, RALGPS1, RALGPS2, RALY, RALYL, RAMAC, RAMP2, RAN, RANBP1, RANBP10, RANBP2, RANBP3, RANBP6, RANBP9, RANGAP1, RAP1GAP, RAP1GAP2, RAP2A, RAPGEF1, RAPGEF3, RAPGEF5
